Organism: Gallus gallus
Source: Gene Ontology annotations
Aspect: biological process
Evidence codes: IBA biological aspect of ancestor; IEA electronic annotation

Genes annotated directly (2):
- CHGA (chromogranin A): involved in, IBA; IEA
- SYT4 (synaptotagmin 4): involved in, IEA

Further genes annotated to more specific terms (2):
SYT11, ADRA2A

GO term: negative regulation of catecholamine secretion
Any process that stops, prevents, or reduces the frequency, rate or extent of the regulated release of a catecholamine.
Identifier: GO:0033604
Synonyms: down regulation of catecholamine secretion; down-regulation of catecholamine secretion; downregulation of catecholamine secretion
Parent terms: is a regulation of catecholamine secretion; is a negative regulation of amine transport; is a negative regulation of secretion by cell
Regulates: negatively regulates catecholamine secretion
Child terms with annotated genes: negative regulation of norepinephrine secretion (1); negative regulation of dopamine secretion (1)
